Transcription factor: MTA2 (metastasis associated 1 family member 2) (part 3 of 3)
Species: Homo sapiens
Database: TFLink, small- and large-scale evidence

Targets, continued:
SUSD3, MSGN1, GPR148, PACS1, PGM3, ACO2, UTP4, EVA1C, YEATS2, TMEM179, MAPK1, TMEM9B, GTF2F1, CFAP73, SSU72, MAST4, MYO1A, TMED7, CCL27, DENND1B, TBL1X, DOCK9, L1CAM, DDX55, MYO5B,
B3GNT3, MYH9, PPP1R26, EIF2D, DBR1, CD99L2, MYO18B, TMEM127, DDX6, MINDY1, GLRX5, RBM43, TASP1, ZNF3, OPRL1, MAPK8, H2AC7, AQP8, IER3, KCNMB4, GOLT1A, SHKBP1, AP2A1, U2SURP, GYS1,
CENPQ, UTP23, UPK2, FTH1, CPNE5, WWC2, SEMA3F, PROS1, STAT6, GPBP1, SHROOM1, C1QL4, ADGRL3, TRPV2, SLC25A3, MNS1, STAG3, XYLT2, PISD, IER5L, CLCN6, ADAT1, GPI, NELFA, TLE5,
PRMT2, PARD6A, CIP2A, GTF3C4, FNDC5, TG, FOXI1, LPXN, H2BC21, ZNF292, ZNF576, FOXL2, TFAM, AARSD1, VAC14, MPG, RAB40C, ZNF790, C19orf48P, HAS1, PDE11A, KMT5A, IFNGR2, TLCD1, WAC,
ATF7IP2, SP140L, MRPS16, FN3K, ZNF236, ALX4, DYNC2I2, HDAC10, CCDC93, CCDC83, P4HA1, FOSB, CDKN2C, CYRIB, EYA3, COA6, CTNNA2, DPY19L4, BACE2, ANKRD6, OPA1, PRKAG1, EBI3, GPC1, HECTD1,
TANK, DUSP13B, ASPHD1, ZNF385A, MC5R, IKBKB, RRP8, ST3GAL3, SOX7, BLOC1S5-TXNDC5, UPRT, PDE10A, ZYX, KCNK1, C11orf21, BATF, MAP3K10, SSUH2, HOMER2, HRH1, NDUFAF4, MTHFSD, DOK3, MYBPHL, ZW10,
ALG11, GEMIN4, RRAS, COQ10A, HNF1B, COPG1, ENSA, MRPL44, NPHP1, CPEB1, TTC39C, ITGB1, TOB2, ST3GAL4, GPR176, PIKFYVE, TRDMT1, HID1, P2RX4, ZKSCAN4, OSMR, CERS1, ARID3A, GFM1, AAAS,
ZNF432, ACVRL1, TFE3, RCOR2, VPS37D, UBXN6, CD83, NECAB2, EP300, FKBP5, PPIL6, FBXO41, SLC16A3, TRAPPC9, UBA6, CAGE1, HIKESHI, NFATC2, ANO9, SPTBN5, DNA2, GON7, LAMB4, FAM234A, ZNF507,
ABCA3, MALSU1, AGO1, GLIS1, SWAP70, MRPL11, ANKRD13D, SPESP1, RPAIN, ZBED8L, SNAPC3, OSBPL5, CEP57, SKIDA1, RBM15, COMMD1, SLC3A2, RIC8A, MPRIP, ACOX1, IP6K2, ZPR1, RITA1, GCC2, STOM,
PABPC1, PABPC4, OXTR, IER2, RNF216, ANKLE2, NPPB, RINT1, TRA2A, TFR2, XPNPEP1, TMEM70, NSUN6, ABI2, GSAP, LRRC7, OCA2, PEX12, MFSD12, CIRBP, SARS2, C8G, NAPEPLD, ZNF771, SP110,
CDC45, NDUFAF1, RPL23A, CLCN5, FHIT, LDHA, DLG5, SMAD3, MDK, SIN3A, ATF7, DPCD, NAP1L5, MSL1, DHRS13, DOK1, TKFC, RPL35, SYCP2, ASMT, GSTCD, XIAP, IPMK, KIAA1191, LARP4,
PPP3CB, SCAMP4, SLC35B2, TPST2, SLAIN2, CCSER2, WNT1, EMC6, MPZ, GALNT10, PON2, TLE4, TMEM243, ZNF197, IDI1, CDS2, KIFC1, PRPF40B, CNOT9, MBNL1, SRFBP1, INO80B-WBP1, SOWAHD, PLCG1, C8orf33,
OGT, DHX29, HIGD2A, SLC22A11, SOX13, RANBP1, CST11, FOXK1, ZBTB26, BLZF1, GGH, SNAPC5, CASP8, BRAF, MTMR1, CREBL2, TEAD3, CDC42BPA, NSMAF, VDAC1, TIGD4, TMEM232, SLC29A4, NOL8, SLC16A6,
G0S2, CLIC2, ZBTB22, ABHD2, AXL, GRK5, ZDHHC9, CDC27, DESI1, IL27RA, GLA, PLAAT5, GYPA, MPDU1, HOXB6, RMI1, C1orf167, PLEKHM2, APOBEC3C, SLC25A38, INAFM1, CDCA7L, WDR83, SH2B3, SPPL2A,
PBLD, SETD9, STON2, CCZ1, PRPF6, TUBB1, DPEP2NB, CDK6, FGR, ANO8, PFN2, TMEM182, LMNB1, VPS52, IL36RN, RAB11FIP3, SAXO2, RO60, PTPN7, MYADM, SETD2, RPS6KA4, SLC25A20, EIF3J, CUTC,
ARRB1, TRAK1, ZNF438, TDP1, CLNS1A, WDR86, OTUD6B, UBA2, ZNF888, URM1, SACK1A, LBX2, SEC23IP, F11R, PRSS8, KCNE5, MRPS18A, CORO1A, LNP1, SYK, DDR2, SLC35D1, HMBS, SAAL1, PKLR,
AJUBA, IFI16, C2orf68, CNOT1, MED4, C12orf42, AGPAT4, PLSCR2, IGDCC4, UQCR11, KIF20B, CBX2, RPL9, PABPN1, GZF1, TBKBP1, TXNIP, MPPE1, BLVRA, YWHAQ, LDAF1, EFHB, WNK4, POLB, CXXC5,
FGF22, INTS6, NT5E, GNPDA1, BRD10, PLS1, ZNF33A, SEC13, CPED1, C14orf180, SMU1, RAP1B, LRRC57, PIK3R6, VAMP4, ZSCAN22, TNS1, VAT1L, APELA, CSMD1, PELP1, NIPSNAP3A, RNFT1, DOCK10, DELE1,
ZNF622, SLC22A23, ZNF396, CEBPE, CTNNBL1, RNF39, HIVEP1, ADAM8, PPP2CB, CHTF8, TRIB3, RDH10, KCNH8, PSMB9, FRA10AC1, TXNL1, KLK8, UBE2F-SCLY, NADK, URB2, ZC2HC1C, ARIH2, NUMA1, TSR1, ACTL6B,
EHF, PLOD1, ANKIB1, WDR45, PLA2G15, ZWILCH, KIRREL2, RNF212B, SEL1L3, MAGI3, ORC5, ATXN1L, RAB5B, TINCR, HMGB2, HPS5, HERC1, MYO6, TAPBP, MSH5, CCDC71L, NMT2, LONRF1, IWS1, TCTN1,
MAGEA8, UFSP1, ZBTB7A, COPS3, SPG7, GFER, RPS6, TSPYL1, FCER1A, RBPJL, ABCA8, ZFYVE21, QSOX1, UCN2, B4GALT5, INSIG1, PLXNA3, CDC20, TRMT1, CLN3, STK3, RYR1, COX18, AP3S1, APOA2,
ARHGAP5, SHARPIN, CACUL1, TIMMDC1, ABHD17A, SMPD2, KCNH4, PIGW, BAZ2A, CRLF1, G3BP1, PTPN6, ORMDL3, MEIS3, PARVG, HTR3D, SLC26A6, VSTM2L, CALM1, IL12RB1, IKZF4, ESYT2, XPA, EEF1B2, FGF11,
FHL2, INSRR, TIPRL, RTCB, ALG14, SIPA1, CHCT1, ZNF195, NFKBIA, TNPO2, LIMS2, IFRD1, NAA20, FAAP20, SACK1H, ICA1, TPGS2, SLC27A3, POLR3D, DNAJC2, SNIP1, PHB2, SSPOP, RGS3, ZSCAN30,
DNPH1, PCGF3, SEMA7A, ZC3H6, TNS4, IQCK, ARHGEF3, PPP2R3B, TNFRSF18, CCDC85B, CYP4X1, RBFA, ABCD3, PRLH, UNC50, RPS19, IL2RB, LMNTD2, ALDH3B1, PALM3, XRCC2, MAPDA, DLG4, HLA-DMB, ORAI1,
EXD2, SPIN4, MRPS15, UVRAG, EFEMP2, GRIK1, UBE4A, TRIAP1, ARHGAP27, PPP2R3C, S100A6, BORCS6, FRS2, ZNF335, UTP11, TPR, DPH5, UBL5, VIRMA, VAV2, TMEM165, CLN5, NUP62, PARP14, MTF1,
RPL13, PHYKPL, RPS5, NDUFB9, TMEM204, SGPL1, RTEL1-TNFRSF6B, SRSF3, DTNA, LRRC8C, SOCS4, GXYLT1, TBXAS1, THOC1, WASHC5, UGT2A3, CRLF2, ZNF571, SEC14L4, FOXK2, CFAP96, MGAT3, HAUS6, ATAD5, CCDC142,
FBXO22, RBM8A, KICS2, AMMECR1L, YME1L1, DNAAF3, DCP1B, DISP3, MAF1, FIG4, TIMM9, CD276, MCPH1, CCP110, HIF3A, SGK3, TM9SF1, HAUS7, SFT2D1, MYB, DPF1, ANKRD24, AKAP12, RXRA, COX11,
FGF2, SIL1, TMEM100, FBXW8, ANAPC2, TMEM69, PEF1, ECSIT, PLA2G1B, PCSK4, CEACAM5, DGCR2, GADD45A, DUSP15, TPRKB, PEDS1-UBE2V1, IER5, CDH22, TLCD4, CIAO3, APRT, DDIAS, EFCAB7, THEM6, LYVE1,
RPUSD2, KIAA1328, PCDH1, ANXA11, SPIN2B, SHISA7, PIK3R4, PGM2, TUBA1C, LHX5, ATAD3B, TRMT10B, GSR, STRN4, CYCS, ABCB6, RRP1B, PJVK, RNF125, IL4R, THOC3, ATP8B4, SLC9B1, TGIF2-RAB5IF, LCK,
HMG20B, KLF5, MECR, ELMOD3, CPT2, UQCC3, NDUFA2, DPP8, TMEM145, NEK3, SEPSECS, NRDC, H2BC9, SLC35E4, ERP44, SSC5D, CTBP2, GPR101, REV3L, SMARCD3, STEEP1, HMMR, MAPK9, KCNQ5, FSHR,
TRIM29, CBFB, CIMIP5, C20orf204, WTAP, RFK, SAR1A, CASP2, PCBP2, PRPF38B, BZW1, CORO7, PRKAA1, C19orf25, SIX5, ITSN1, MFAP3L, IDH2, ZNF146, IDO1, TMCO1, KRTCAP3, TBR1, NAA38, EHMT1,
HAX1, CYTH1, ANKS3, BMP8A, ARHGAP21, CD36, CDC40, COG4, MTREX, GRAP2, ANAPC16, ELL3, USP24, SARNP, TMEM129, RNF227, TMEM161B, C12orf43, ZNF517, TGM5, PPP1R12C, KIF1B, SLC23A1, PYROXD2, LIG4,
ST8SIA6, LCAT, CCL4, SP1, SHH, HROB, CCDC40, RAD17, MRGPRG, SIGLEC8, BLOC1S5, WDR73, ZBTB12, PRR7, LNX2, FLT3LG, ABHD16A, ACOX2, RPAP2, SPDEF, LINC03040, STOX1, TFAP2A, PROSER1, ANKRD40,
ZNF582, CMPK1, SLC35B3, NAB1, SLC14A1, INTS14, CPSF1, CSHL1, CUEDC2, NATD1, NBEAL1, PVR, PHF12, BICD1, MYD88, LTBP2, TAF12, EEA1, EPHX1, FRAT1, CAMK2A, AKR1B1, TMEM108, ABHD12, CDKN2AIP,
EMC9, FBXW5, DMTN, CDK19, CCDC169, MPC1, PTGES3, HMGCL, DUXB, OR7D2, BEND3, P2RX5, RPS6KB2, PSMB2, CP, LRPPRC, SCYL1, DUSP3, TRPT1, RPL35A, ABT1, CPN2, EPC1, FUT4, ZNF787,
CTNNAL1, MGAT5, CUX1, C22orf46P, COL20A1, MARCHF2, OCEL1, SPATS2L, RAP1A, SLC49A4, SEPTIN9, AHI1, VPS4B, KLHL5, ZNF251, ZNF331, TRMT1L, SLC4A2, TMEM248, PJA2, MRTFB, IRF2BPL, VPS13D, OTOP2, CUL5,
CENPL, MSH6, MAD1L1, PALS1, PATZ1, SELENOF, ATXN2L, BCL6B, PLLP, POFUT4, NUCB1, HAUS4, RPS18, CERT1, N4BP3, PHTF2, SRP14, ATP6V1G2-DDX39B, IAPP, SYT17, SAT1, ARF5, PKN3, DRC9, SMPD1,
RHBDL1, TRAPPC1, SLC25A33, KLHDC8A, PTK2B, LTBP4, PIK3AP1, ADGRG1, HMGB1, LYSMD3, PAQR9, PPP1R18, VPS26C, CAPN15, ERI2, NOTCH1, LCTL, ARHGAP1, PTGR2, NADSYN1, EMID1, TTC38, ARF6, TRIM58, ACAD8,
RABGGTB, TCEA2, ZFP69, IGF1R, ZFAT, OTUB1, TMEM138, ALAD, MEIG1, P2RY11, MCM7, CCNG2, MATR3, PLEKHB2, SURF2, TUT1, ACOT8, CREB1, ZNF736, SEC11A, LGALS9C, DMAC2L, APOOL, APPL1, SSTR3,
FARS2, IL6, LRRC8D, CD244, C4orf46, CTCFL, MAP3K12, CWC25, ITPKA, PAQR4, PRDM10, ILRUN, PYY, NFU1, FOXP4, GPHRA, FKBP7, TMEM8B, OXLD1, MOCOS, FOXO3, NAA30, TAF10, ANP32E, NEIL1,
SMUG1, ARHGAP28, PPP2R5C, ADIRF, AMMECR1, S100A11, ATAD3C, PSMC4, CD53, SERPINB1, SLC27A2, PHKB, IRGQ, SLC25A46, HS3ST3B1, FASTKD3, PLEKHA3, GFI1, MOGS, ABCB10, DRC3, PINX1, ID1, ABHD14A-ACY1, NCAPH2,
TOMM40L, VPS8, TRIM38, HACL1, USP14, CEP131, PCNP, CDK5R1, B3GNT8, AHCY, ICE2, GARRE1, CAMK2N2, ASL, PCNX3, RCL1, STAT4, CBX8, TTYH2, BCL6, ABTB2, TMBIM1, LOXL4, NDST1, TMEM179B,
ERRFI1, MVD, TBC1D25, GFY, NNMT, PDSS1, MKLN1, NRBP1, PEX10, RANBP2, TSLP, EPB41L2, KLF1, STK26, ARHGEF6, TP53INP2, LTAP1, EEF2, CCNA2, PTPRN2, RAB44, SLC12A2, TINAGL1, SLC35D4, TOMM22,
DLD, PHETA1, TNRC18, GPT, CARS1, SNX5, NUSAP1, RASA3, IMPDH1, ZCCHC7, ADSS1, CARS2, C11orf71, TXNDC11, SDC3, SDSL, NUDT4, ATP1B3, RBM38, AFMID, OTUD4, TJP3, ADA, PPP5D1P, TTC1,
COX14, CCDC106, C2CD5, FBXO4, PRDM11, NME4, LRRC14B, PIK3R1, SLC20A2, DUSP14, BIN1, TUBGCP6, STRADB, ANKRD52, SHPRH, SPMIP8, TBCE, TRIM39, USP48, PLXDC1, TRIM13, RIPPLY1, PUDP, CTTN, PBK,
SOCS3, CHERP, MGAT1, METTL26, SDF2L1, FYN, NUP155, BLTP1, G6PC3, TRMT2A, SUCLA2, USP45, CSF2RA, HUS1B, PTH2, C10orf55, NOP9, IFT140, ZNF250, MRPL40, URGCP, ALOX12, LY75, PGC, COASY,
MTX1, TIMM44, TRIP10, TGFB3, SNAP23, P2RX1, GATA2, TRAF7, EOLA2, DAPP1, MIDEAS, COL4A2, AVPI1, JTB, ADAM19, RPS24, POC1B-GALNT4, PLAT, UBE3D, ZNF572, TTC21A, DGKG, NIPA1, EIF4ENIF1, EHBP1L1,
ZNF276, EPB41L5, SLC25A12, IFT22, HINFP, DYNLL2, ELAVL1, PIEZO1, PKIG, INSIG2, FASTKD4, EPB41, RNF214, TIPE1, CARD10, HOMEZ, PIDD1, TMEM126B, AK3, HCCS, LUZP1, IQGAP1, EIF5A2, SETDB1, FRYL,
TRIM41, NR2F6, IMPACT, ENOX2, DOP1B, FOXM1, HSD17B11, SARS1, GTPBP6, TMEM80, SYF2, CCNB1IP1, ANAPC15, AQP1, SLC37A3, SLC32A1, STT3B, CDIN1, ALKBH7, MST1R, AREG, MTA1, ZNF865, SEPTIN4, PSMG4,
KCNK15, SNX4, CTDSP1, COTL1, CAND1, G3BP2, ATN1, CBLL1, C1orf232, SMAD6, SPINK4, MELTF, LRRC63, MAPT, LHX6, COMMD5, EFCC1, EPSTI1, SHC2, CA13, UCP2, MAPK6, ADGRB3, CCDC88A, DNAH3,
CERCAM, TRAF5, NAB2, PHKA1, HDAC11, ADGRD2, CNGA4, HDAC4, BRD9, NUDT6, ACYP1, CCNF, CNOT6, ARL6IP5, C3orf85, KIAA0232, MED20, NAXD, WDFY3, RGS20, TTL, RSPH6A, ADGRE5, LCN12, GCH1,
SORBS1, PACSIN3, GAMT, SMIM1, PIGL, SOHLH2, ABITRAM, UBXN1, EXOC2, IGF2BP2, SLC34A1, FGD1, WFIKKN1, PLEKHG2, MAB21L3, IL5, ERH, COX15, RPS7, CCDC33, PSMC3IP, CNGB1, PIGP, ACBD4, LEMD3,
C14orf119, TRMT61A, KDM5A, DBNDD2, RPL15, AHSA2P, BMI1, PXMP4, RPL5, ITPK1, MRPS17, EIF2B4, RAB26, ITGA2B, RTTN, DIAPH1, CENPF, TXN, PSMA7, BRPF1, STOML2, TLCD2, EPHB4, STPG1, CTNNBIP1,
RPL29, FBXW11, EXPH5, PDCD10, AKAP19, AP1S3, SKIL, HSPBAP1, NIPBL, INIP, KIFBP, TEX10, CADM4, FNDC3B, DENND4B, DGAT1, RAB10, BNIP1, RPS16, GLOD4, RMI2, EEF1A1, PCBP4, SYNGAP1, PRKD1,
SLC18B1, KRTAP10-6, C3orf80, DXO, DCAF6, STX11, CLDN7, NFE2L2, APOLD1, CLSTN1, EPDR1, ZNF202, IFNG, EMILIN2, PTPN11, OSER1, RFNG, ACBD3, PRADC1, LDB1, PSMD9, EIF4A1, ASPHD2, LCN15, DIO2,
MTRF1L, EIF4EBP2, MGST2, CAPZA1, BCL2, PHC1, BCAP31, TLR6, CALR, TAF2, ESPNL, AHDC1, PIP4P2, PDE8A, PDSS2, HAGHL, EVL, ESPN, SAE1, CDK2AP1, FAT2, SDCBP, RNF138, ZBTB44, C3orf38,
MYCL, SUV39H1, PCNX2, NAIF1, LSM5, NUDCD2, MAST3, NUP107, ADAMTSL4, HEYL, TCF7L2, WBP4, PCGF1, IFNAR1, TMCO6, TOPORS, KPNA5, NIF3L1, SORBS3, POLN, MFN2, QTMAN, GPR146, DUSP16, GCDH,
CRELD2, TOR2A, RHCE, TBP, F2RL3, PREX1, MADD, SH3BP5L, BKGD, INPPL1, PMCH, RNF4, LOC730098, USP12, THAP5, MERTK, RABL6, MRPL12, IZUMO1, DNAJC10, LTN1, LCA5, GLI1, SPATA1, ICAM1,
CASZ1, HUWE1, KLK10, ZNF311, TMEM41A, FAM78A, NIPSNAP3B, CYFIP2, LMNA, KMT2E, GFI1B, SRGAP3, TPBG, SEPTIN7, PHRF1, GLB1L3, JMJD6, RTBDN, ZSCAN20, ACSM4, PSEN2, ARHGEF16, SCN1B, EGR1, RPS19BP1,
CLDN6, ZSCAN25, TAMM41, SLC9A6, THAP1, ARFRP1, TK2, TMEM43, RAB11B, CEP78, COG2, UTP18, TXLNB, ICAM5, PDCD4, IL23R, NCLN, ZNF283, CAMK1, RAB2B, SH3TC1, SND1, RBIS, LTBP1, FLNA,
KDM5B, L3MBTL1, TDP2, RASSF4, ZNF623, SOCS7, ELOC, ATP6V1B2, PPIB, ATF7-NPFF, RASGRP4, SAMD10, CHCHD2, TMEM50A, SLC22A5, DUT, MRPS23, MTF2, UTP3, ODC1, PDGFB, C9orf40, CD207, TTC21B, ARSA,
CD46, BAMBI, FSTL3, CHIT1, WDR83OS, EPRS1, POGLUT3, ADAMTS13, RBM34, SDHC, FAM162A, RASIP1, ZNF605, BCAT1, TCHP, MRPL20, EPS15, MS4A1, ZNF878, MZT2A, PTGER1, TGFBRAP1, FAM234B, PLXNA2, SLC7A6OS,
ELL2, BLVRB, TAF3, C6orf47, ATP5PF, NEK6, HIP1, BRAP, VWA1, SMG9, PAPLN, ACKR2, HUS1, C2CD2, KCNA7, TNFAIP8, KPNA6, ATP2A3, MAEA, ROM1, NACC2, TMEM14B, NDUFV2, PDE6B, RASL10B,
TSLIG3B, GTF2H5, GNAQ, SRRM5, FAM131A, ZNF839, LRSAM1, NSD3, MRPL52, ELANE, NUDT19, ARMC7, MAVS, ACTR2, ADD2, EIF2B1, SLC35F1, RPS3A, THOC2, USP54, USP3, UBE2QL1, SDE2, INHA, UXT,
HNRNPA2B1, C8orf74, MSH3, TMEM230, DBN1, SLC4A8, CDCA5, NFYA, DNAI4, ZNF703, ZNF786, FBXL18, CCDC57, PSMB1, MR1, MED8, H1-3, DUSP7, CD4, TRPM7, NR1D2, BAP1, VARS2, ZNF662, FDX2,
DMBX1, EMC3, ZRANB2, REPS1, FAM193A, CLDN22, PARP6, FBXW2, ADPRS, NUP54, PDCD5, TEPSIN, SLC12A7, METTL21A, VANGL1, C11orf24, LAMTOR5, CDK17, TTC5, PRELID1, ATG16L2, PPCDC, SPTAN1, ZNHIT6, PKIB,
PHF7, CALML4, RPL10A, HDAC8, CLEC17A, NR2C2, RPS13, TRPC4AP, TMTC4, RBM42, FOXD3, TBC1D2, MAFK, ANTXRL, TUT7, TMEM190, SLC7A11, SLC6A6, CLASP2, LRRC8B, BRD2, CISH, HLA-A, HCFC1, TECPR1,
ZNF821, IKZF2, DHX15, CCND2, DHX57, TRAFD1, LMF2, GABARAP, CATSPER4, IL17RA, PGK1, KDM6A, DYNC2I1, CEPT1, PCGF5, ABHD3, SAMD9L, RPS6KA1, TOM1L2, SPN, TMEM273, DYRK3, ANKRD9, BAIAP2, AVP,
HNRNPM, MTHFD2, PLCD1, CLASP1, ADAP1, GTPBP3, PLIN3, ZNF160, MX1, MBD3L1, VKORC1, JOSD1, OSCAR, SRSF1, NCKAP1, LOXL3, NUP43, GNAI2, NHLRC4, STAG1, GGA1, DECR2, SAP130, POLE3, TREX2,
OSGEP, TK1, ZNF141, CEP112, AURKC, SAP30BP, CIB2, ATP2B4, POU4F1, DCAF17, ZNF813, CFD, FASTK, DBP, DICER1, FAM174B, LASP1, ACVR2B, CYP4A11, SBF2, HAS3, HIPK1, PSTPIP2, MFN1, FUOM,
CDKL3, ING2, UST, RAB3GAP1, FNIP2, STAT2, PPAN, TMEM25, CRYZL1, EIF2B2, TMEM91, RBM4B, SSBP2, THUMPD2, NAF1, RNFT2, NANOS3, CLVS1, TRAJ19, NOL4L, FAM174A, PARP15, DMGDH, BFSP1, CLPTM1,
GSDMD, SMYD5, BORCS8, LOC440313, ASXL1, RABAC1, PMFBP1, NLRP7, FBXO45, SCN4B, CAMSAP2, DCAF8, POFUT3, RABGAP1, DGCR6L, PRELID2, TBX10, LAMTOR3, HNRNPDL, MRPS28, TSPOAP1, IFI6, TEAD1, AKT1, LYPD5,
CNOT10, MLLT10, SHISA5, SEMA4B, CDC42SE1, GLG1, VEPH1, YPEL4, CNNM4, CFAP97, PSMG2, MAP3K20, SNRPD2, PDK2, LRP2BP, DHRSX, WIPF1, CBX3, SCN9A, FAM199X, AIRIM, MEX3A, NFIA, ARL6IP6, RPL31,
MARCHF3, RPL22L1, AKAP10, TESC, RELT, DSCR4, MBD6, TATDN3, RAN, LRIG3, BTN3A2, MRPL1, BBLN, MRPL30, COX20, GCHFR, KLF10, GFPT1, UBE2Q1, HOOK2, STRN3, CSNK1A1, GCAT, EIF1AX, MSL3,
KARS1, SEPHS2, PCMT1, RBM33, OLFML2B, COP1, MUC16, ZNF697, ABHD14B, DIP2A, HIGD1A, SPACA6, PPIL2, ITGB7, HCRTR1, NPL, BSDC1, PURA, SP5, ACE, SAXO5, DRAM2, MRPL48, MS4A6A, ZNF148,
MPIG6B, MAFG, ADH5, TOP6BL, FGFR4, ARFGAP2, PDCD1, STX4, ZNF274, KIAA0825, HSD17B14, MAP1B, NAP1L1, F8, CEBPZOS, NOC4L, C5orf34, UFD1, DFFA, FNDC10, PLSCR1, EPB41L4A, KRABD3, MUC13, NTRK1,
CNOT4, FAM133B, HES7, CEP192, LRMDA, ZNF436, HERC6, DNAJC3, FLOT1, SPACA5, BRD3OS, TBC1D22A, GUK1, ANKRD50, TRIP12, SLC17A5, SLC1A4, SLC16A13, STRA6, SLC10A4, GABARAPL2, ISG20L2, FCRLA, SEPTIN8, GOLIM4,
MYO9B, TMEM38A, ARPC5, NUF2, GATA5, NIPAL3, C17orf75, PIK3C2A, FBXO5, SP2, YIPF7, MAP1LC3B, DCUN1D3, RAB22A, LYPLAL1, PPP1R13L, MLH1, S100A2, CBFA2T2, PURB, MKRN3, ZNF322, CRYBB1, IDO2, EIF5A,
NCBP1, CABP5, NRG4, ARID1B, ATR, CEP350, DMRTC2, COL6A5, MEF2A, SCGB2A1, ERLEC1, CCL25, HDDC3, NHS, LIMS1, FHDC1, KRT19, GABPB2, ATP9B, NUFIP2, FBLN1, SF1, DDIT4, SETD1B, SLC7A7,
SPTSSA, IVL, EID1, LBH, SOAT1, RNF24, PNPLA4, LRRC61, BAHD1, KCNMB3, MPLKIP, YAE1, RNASE11, SACM1L, STAU1, HSPA1B, DENND10, PSMD3, MARCHF4, H1-10, SUPT6H, ATOSB, VAMP3, KANK2, CD2AP,
GTPBP4, EEF1G, VAT1, METTL25B, MTUS1, C1D, ATAD2B, SLC25A51, CCT6B, CS, UQCC1, RRM1, ADM, GATC, MYLK, ANKRD45, CPLX1, SLC25A43, URGCP-MRPS24, AQP6, RNPEP, AKAP8L, NCR1, RTN4RL2, DPYSL2,
TSPAN31, RXFP4, SLC27A5, LRFN3, BAZ1B, KCTD10, ALDH2, PLEKHF1, ING3, TMEM39A, UBA5, NANOS1, KHDRBS1, C1QL1, IGFBP4, GANAB, DYRK4, SNRPF, CCSAP, FBXL3, PRRC1, ZNF852, PLD6, FKRP, GXYLT2,
NDUFC2-KCTD14, CCDC42, RRS1, IL23A, TRAJ6, ATF2, GDF5, TRIM24, SCN2B, SAMD4A, HADHA, E4F1, RAD51, PTPN23, HDDC2, CC2D2A, TRAJ40, DOLK, CLIP2, RALGDS, PRRT1, HIC1, LZTR1, NONO, NUP93,
TNNT2, ASCL2, BCKDK, SLC25A44, CD58, INO80, HMGXB3, SFTPB, TMEM259, USPL1, LETMD1, KLHDC8B, SLN, TRIM5, C6orf89, TAF1B, RPL37, CALM3, RGL1, MRPS12, RPL23, NFE2L1, PDCD6IP, PNPLA8, SENP5,
SSH2, TREML2, APEH, MVB12A, SYCN, NADK2, MKI67, ATP11B, FZR1, SAP18, SNX20, SNX32, FXYD3, SLC41A2, ADAP2, HBD, ERBB2, NKAPD1, SSH1, SPINT2, TM7SF2, HSPBP1, PIGZ, RBL1, CRYL1,
CCNYL1, TNK2, BANK1, TIMM29, MEX3B, SENP1, TMEM59, IQSEC3, HSPA1L, ZNF660, LZTS1, GDA, RALBP1, UPP2, FBXL17, TBC1D10B, SNAPC4, LINGO1, PFAS, DYNLT2, VPS13C, CATSPERD, MMP11, HFE, EXOC1L,
UBAC2, ZMIZ1, MCRS1, NKAIN4, ELOVL1, ZNF564, FAM43B, ZNF182, EFNA1, C1RL, WASL, FAABTP, FKSG62, DBNDD1, TRGV8, SDF2, GNAT2, ZFPL1, LRBA, RTN4, PRDX2, TRAPPC3, ABHD17B, MCIDAS, BCL7B,
LRTOMT, AP3M1, VCPKMT, THAP2, NPPC, DMPK, VPS37B, RBCK1, GYPB, BIRC6, LXN, IPO5, MARCHF7, EXOSC3, SERPINI1, LRRC8E, DNAJC16, MTHFS, C1orf21, SLC35E3, PSMD7, SLC2A3, RPLP0, STAP2, RHOC,
SERINC5, HHEX, ATP1B1, POLR1F, RBM28, SPATA31H1, TRAP1, SOX18, AMIGO2, LETM1, TNNI3, OLA1, PARP2, PRICKLE4, RNASET2, IDE, CAPN2, SMG6, CILP, CHST2, B4GALT3, DNAAF10, RALA, ADAT3, GPR37,
ISG15, CNDP2, GPAT3, DNTTIP1, STUB1, PRICKLE3, PDE12, RPRD2, ZSCAN31, MISP3, BAIAP3, ISLR2, NFIC, LIFR, MACIR, MAP3K14, TFB2M, OSBPL6, TCEA1, MRPL53, PRPSAP1, SLC9A1, NAGLU, ATPSCKMT, PAGR1,
CA2, WDR44, RIF1, VWDE, INTS10, SLC35A5, TIMM17A, ELF1, FAM222B, MEF2C, PEX7, KCTD7, ZNF579, DIO1, SLC9D1, ADRA1D, ATP5PD, ZNF554, ZNF419, C19orf12, AACS, TRADD, GORASP1, ZNF684, TMEM221,
DAXX, CDK2AP2, DDX39A, TIMM10, KLHDC3, WDR91, SORL1, C1orf52, GLB1, USP20, PML, ZNRF1, ATG10, AP3S2, FCRL4, RGS5, PITRM1, PRKCZ, USP9X, TRIM33, USP6NL, C3orf86P, MAIP1, PWWP3A, UBA3,
ZSWIM3, NHSL3, PDGFA, DCLRE1C, CENPM, AGPAT1, HPCA, ARL4A, PTAR1, PHOSPHO2, CCDC47, PCED1B, MAPK11, VOPP1, SMYD3, PIH1D1, ZDHHC4, CBR4, ATP6V0D1, SP4, AQP10, FOSL2, LYRM4, CFAP68, FRS3,
AGPAT2, TSGA10, ZNF10, ADCY3, GMPR, GRWD1, RSRP1, GPR158, LCLAT1, FAM20B, TBL3, CDK18, UBE2K, SLC25A22, ISG20, MROH1, LRIG2, PHF1, SFPQ, CHAF1A, ISOC2, ICAM4, ATG13, BICD2, DLAT,
NMRK1, UBASH3A, GET4, OSTF1, IFI30, OSR2, ZFYVE16, TPX2, C7orf25, RUNX1, SDCCAG8, IL40, CPPED1, CPEB3, NDUFB7, ZGPAT, LSS, NME2, SRRM2, DDX42, KCTD15, ATP23, RAB34, EPHA2, ZBTB43,
MRPL17, PPAT, ZNF805, ANAPC5, ATP2B1, MASTL, ENO1, MELK, SOCS1, E2F4, MTURN, AVL9, RASSF7, DHX40, KCNJ11, IPO13, COMP, NOP56, HSDL2, TMC6, DENND4A, MAPK12, SLC35A4, CASC3, HAPSTR1,
CMTM4, NPHS1, RFX3, ATP8A2, IFFO1, RHOT1, FAM107B, MPND, MBTD1, IKBIP, BMF, RAB6A, CD101, ALKBH4, TP53I13, GGCX, OGFRL1, ERICH6, PRSS41, SH3GLB1, ZMIZ2, FAM156A, PANK1, SCIN, SLC66A1,
OGDH, GAD1, IFT52, FRRS1, CDC42, IFT54, MGRN1, GLIPR1L2, PPOX, EBF4, AP1AR, RIMKLB, CTF1, SLC7A6, RNF32, DYM, ACYP2, TRIM44, PRSS33, PROCA1, KAT6A, CT62, ANXA3, ART5, CENPP,
ASIC1, CRADD, C1orf74, FBXL14, SEMA3B, NENF, CLEC16A, SLC38A5, KCTD20, SPSB2, GTF3A, QSER1, SCML2, UBE2G2, PSIP1, PDZK1IP1, WIPF2, DBF4, PI16
